microRNA set: NONHSAG003621
Species: Homo sapiens
Database: miEAA, NPInter mature

microRNAs (3):
hsa-miR-320c, hsa-miR-320d, hsa-miR-320b
